Organism: Canis lupus familiaris
Source: Gene Ontology annotations
Aspect: molecular function
Evidence codes: IBA biological aspect of ancestor; IEA electronic annotation

Genes annotated directly: enables, IBA; IEA (4):
KDM2A, KDM4A, KDM8, RIOX1

Genes annotated directly: enables, IEA (4):
KDM4C, KDM2B, KDM7A, RIOX2

GO term: histone H3K36 demethylase activity
Catalysis of the removal of a methyl group from a modified lysine residue at position 36 of the histone H3 protein. This is a dioxygenase reaction that is dependent on Fe(II) and 2-oxoglutarate.
Identifier: GO:0051864
Synonyms: [histone-H3]-lysine-36 demethylase activity; histone demethylase activity (H3-K36 specific); histone H3-K36 demethylase activity; histone H3-lysine-36 demethylase activity; histone H3-methyl-lysine-36 demethylase activity; histone-lysine (H3-K36) demethylase activity
Parent terms: is a 2-oxoglutarate-dependent dioxygenase activity; is a histone H3 demethylase activity
Child terms with annotated genes: histone H3K36me/H3K36me2 demethylase activity (3); histone H3K36me2/H3K36me3 demethylase activity (1)
